GO term: GATOR2 complex
Species: Dictyostelium discoideum
Database: Gene Ontology annotations
Description: A multiprotein subcomplex of the GATOR complex that regulates TORC1 signaling by interacting with the Rag GTPase. In human, this complex consists of WDR24, WDR59, MIOS, SEH1L, and SEC13. In S. cerevisiae, this complex is referred to as SEACAT and contains the Sea2p, Sea3p, Sea4p, Seh1p, Sec13p proteins.
Identifier: GO:0061700
Synonyms: SEACAT complex
Parent terms: is a protein-containing complex; part of Seh1-associated complex
Aspect: cellular component
Evidence codes: IBA biological aspect of ancestor

Genes annotated directly (1):
- wdr24 (WD40 repeat-containing protein): part of, IBA
